interaction IP
Homo sapiens, Enrichr library Enrichr Users Contributed Lists 2020

Set type: gene lists contributed by users
Resource: https://maayanlab.cloud/Enrichr

Genes (228):
RPL11, DDX17, HSP90AB3P, RAN, SNRPG, HDAC1, MYL12A, CAD, RPS7, RPL15, PRPF31, CAPZA1, HNRNPH1, DKC1, HSD17B10, COPB1, RPLP0P6, RPL18A, PYHIN1, SNRPD2, EIF4B, LYZ, RPL13, CANX, PHB2,
SRSF6, TRIM21, HNRNPAB, CORO1C, HSP90B1, RPS3A, RPL6, S100A8, PRTN3, PRPF8, EEF1G, GMFG, KCTD5, RPL26, CCT8, WDR77, HNRNPCL1, FBL, RPS3, TRA2B, RPL12, STK38L, RPL14, EFTUD2, RPS12,
DDX5, RPL27, RPS17, RPL10A, HSPD1, P4HB, SMCHD1, DDX21, RPS18, PABPC3, FCGR2A, HNRNPA2B1, RPS5, RPS8, PRG2, RPL30, SRSF7, ERLIN1, RPS6, RPS29, MYH9, RPL26L1, HNRNPC, NUCLEOLIN, RPL18,
RPS20, SRP14, ENO1, SF3B3, CALR, EEF2, THRAP3, PCMT1, MAGOH, LMNA, RPS15A, HSP90B2P, PPM1B, HNRNPL, MNDA, BOLA2, BLM, MYL12B, PGAM5, PRKDC, PDIA4, PPIB, PDIA3, RPN1, LRPPRC,
RPLP2, SRP9, PABPC1, ACTB, SNRPE, SNRPB, PRDX1, IKBIP, SCYL2, SNRPGP15, CCT6A, EEF1D, SNRPA, DEFA5, HNRNPCL2, BOLA2B, PDIA6, PPIA, ERH, RPLP0, ACTN4, SLC25A5, CTSG, SF3B5, RPL19,
RPS2, RPS4X, LRRC59, TCP1, DDX3X, HMGB2, NCBP1, RPS9, CCAR1, RPL4, CORO1A, RPL8, GLYR1, GNB2, DHX15, NPM1, PNN, RPS16, UBTF, PSMA4, TUBB, USP15, MCM4, EIF5AL1, SNRPD3,
LDHA, MYO1G, CLTC, CCT4, ACTA1, GAPDH, SPTAN1, PTPN6, SPTBN1, CCT7, ANKFY1, PRMT5, HNRNPD, PKM, RPS13, HMGB1, EIF4A3, HADHB, PFKFB3, CPT1A, BCLAF1, HNRNPK, ARF4, RBM10, CAPZB,
RPL7A, PCBP1, TOP1, RPL31, YBX1, XRCC6, ROCK1, FLNA, UPF1, TECR, RPL7, B2M, PDE6H, ELANE, MPO, RPL28, RPL9, RPS10, DHX9, TUFM, HNRNPUL1, RPL35A, EIF5A, HADHA, SRSF9,
STOM, STK38, HSP90AB1, TUBA1C, MCM3, CCT5, SFPQ, SRSF1, HNRNPCL4, SNRPD1, NOP56, RPL3, EIF3L, UBC, SF3B1, CFL1, SRSF2, IMPDH2, MTMR14, KIF11, QPRT, PTP4A3, SRSF10, SERPINB8, RAB5C,
HSPA8, LCP1, RPL13A
